Organism: Homo sapiens
Source: Harmonizome dataset COMPARTMENTS Text-mining Protein Localization Evidence Scores
Set type: cellular component
Association: protein-cellular component associations from automated text-mining of biomedical literature
Measurement: association by text-mining

Genes (14):
KLHL2, FBXW7, CLIP1, FUS, AMPH, PAK1, RAP2B, SAR1A, ARF3, RAB1B, SEPTIN5, DCTN1, PLEK, CDC42

Gene set: mating projection tip
The apex of the mating projection in unicellular fungi exposed to mating pheromone; site of polarized growth. (Gene Ontology, GO_0043332)
